GO term: Doa10p ubiquitin ligase complex
Species: Aspergillus nidulans FGSC A4
Database: Gene Ontology annotations
Description: A multiprotein complex that recognizes and ubiquitinates membrane proteins with misfolded cytosolic domains during ER-associated protein degradation (ERAD). In S. cerevisiae, this complex contains the ubiquitin ligase Ssm4p/Doa10p.
Identifier: GO:0000837
Synonyms: Ssm4p ubiquitin ligase complex
Parent terms: is a ER ubiquitin ligase complex
Aspect: cellular component
Evidence codes: IEA electronic annotation

Genes annotated directly (2):
- ANIA_08258 (E2 ubiquitin-conjugating protein UBC7): part of, IEA
- npl4 (nuclear protein localization protein 4): part of, IEA
